Disease: 2,4-Dienoyl-CoA Reductase Deficiency
Species: Rattus norvegicus
Database: Rat Genome Database disease ontology annotations
Identifier: DOID:9005948
Synonyms: DECRD; NADK2-RELATED DISORDER; PROGRESSIVE ENCEPHALOPATHY WITH LEUKODYSTROPHY DUE TO DECR DEFICIENCY
Parent terms: is a lipid metabolism disorder
Evidence codes: ISO sequence orthology

Genes annotated directly (2):
- Decr1 (2,4-dienoyl-CoA reductase 1): ISO from CTD PMID:25526675; ISO from ClinVar PMID:25741868
- Nadk2 (NAD kinase 2, mitochondrial): ISO from CTD; ISO from OMIM; ISO from ClinVar PMID:17576681
